Phenotype: unnamed wing hinge sclerite
Species: Drosophila melanogaster
Database: FlyBase phenotype annotations (phenotypic class, or the anatomical structure affected)
Description: Small sclerite of the wing hinge that lies immediately posterior to the humeral sclerite (FBbt:00004734) and closely associated with the 1st axillary sclerite (FBbt:00004738).
Identifier: FBbt:00004736
Synonyms: unnamed plate; unnamed sclerite
Parent terms: is a wing sclerite

Genes whose perturbation gives this phenotype (1):
- sgg (shaggy): sgg<32> (somatic clone)
